# enhancer binding

Organism: Homo sapiens
Source: miEAA, miRPathDB GO Molecular function mature

microRNAs (26):
hsa-miR-138-5p hsa-miR-27a-3p hsa-miR-518c-3p hsa-miR-300 hsa-miR-1185-2-3p hsa-miR-139-5p hsa-miR-3936 hsa-miR-4763-3p hsa-miR-9-5p hsa-miR-543 hsa-miR-1207-5p hsa-miR-200a-3p hsa-let-7f-2-3p hsa-miR-23a-3p hsa-miR-582-5p hsa-miR-145-5p hsa-miR-125a-5p hsa-miR-223-3p hsa-miR-1296-3p hsa-miR-15a-5p hsa-miR-6799-3p hsa-miR-214-3p hsa-miR-6783-5p hsa-miR-203a-3p hsa-miR-1185-1-3p
hsa-miR-3173-5p
